C14orf169
Homo sapiens, miEAA, NPInter mature

microRNAs (38):
hsa-miR-18a-3p hsa-miR-485-3p hsa-miR-520d-3p hsa-miR-514a-3p hsa-miR-300 hsa-miR-543 hsa-miR-4325 hsa-miR-181b-5p hsa-miR-4261 hsa-miR-4262 hsa-miR-513a-3p hsa-miR-1206 hsa-miR-338-3p hsa-miR-302b-3p hsa-miR-495-3p hsa-miR-7-1-3p hsa-miR-181a-3p hsa-miR-1283 hsa-miR-182-3p hsa-miR-4263 hsa-miR-302d-3p hsa-miR-524-3p hsa-miR-494-3p hsa-miR-96-3p hsa-miR-181c-3p
hsa-miR-18b-3p hsa-miR-302c-3p hsa-miR-181d-5p hsa-miR-487a-3p hsa-miR-183-3p hsa-miR-4282 hsa-miR-1271-5p hsa-miR-576-3p hsa-miR-154-3p hsa-miR-381-3p hsa-miR-3153 hsa-miR-9-3p hsa-miR-7-2-3p
